microRNA set: telomere capping (GO:0016233)
Species: Homo sapiens
Database: miEAA, GO Annotations indirect mature

microRNAs (286):
hsa-miR-302d-5p, hsa-miR-1323, hsa-miR-7162-3p, hsa-miR-2909, hsa-miR-3692-3p, hsa-miR-193a-3p, hsa-miR-106a-3p, hsa-miR-3666, hsa-miR-4757-3p, hsa-miR-654-5p, hsa-miR-6512-3p, hsa-miR-3173-5p, hsa-miR-212-5p, hsa-miR-3188, hsa-miR-1539, hsa-let-7b-5p, hsa-miR-155-5p, hsa-miR-203b-3p, hsa-miR-421, hsa-miR-548v, hsa-miR-331-3p, hsa-miR-6780a-5p, hsa-miR-320b, hsa-miR-222-3p, hsa-miR-3135b,
hsa-miR-28-3p, hsa-miR-7703, hsa-miR-4430, hsa-miR-7976, hsa-miR-3934-5p, hsa-miR-4517, hsa-miR-4257, hsa-miR-6128, hsa-miR-196a-3p, hsa-miR-6499-3p, hsa-miR-892a, hsa-miR-3187-5p, hsa-miR-650, hsa-miR-493-5p, hsa-miR-585-5p, hsa-miR-6768-3p, hsa-miR-6742-3p, hsa-miR-6790-3p, hsa-miR-378a-5p, hsa-miR-3941, hsa-miR-6506-3p, hsa-miR-6817-5p, hsa-miR-554, hsa-miR-4252, hsa-miR-6516-5p,
hsa-miR-181d-5p, hsa-miR-485-5p, hsa-miR-1246, hsa-miR-7160-5p, hsa-miR-558, hsa-miR-661, hsa-miR-329-3p, hsa-miR-3929, hsa-miR-106b-3p, hsa-miR-3612, hsa-miR-4433a-3p, hsa-miR-26a-5p, hsa-miR-7851-3p, hsa-miR-3613-3p, hsa-miR-548az-3p, hsa-miR-3167, hsa-miR-6860, hsa-miR-3664-5p, hsa-miR-590-3p, hsa-miR-4484, hsa-miR-8068, hsa-miR-3118, hsa-miR-523-5p, hsa-miR-6813-3p, hsa-miR-593-5p,
hsa-miR-3149, hsa-miR-5590-5p, hsa-miR-4649-3p, hsa-miR-8066, hsa-miR-767-5p, hsa-miR-302b-5p, hsa-miR-548e-3p, hsa-miR-6785-5p, hsa-miR-6888-5p, hsa-miR-6799-3p, hsa-miR-511-3p, hsa-miR-6883-5p, hsa-miR-518d-5p, hsa-miR-101-5p, hsa-miR-186-5p, hsa-miR-5088-3p, hsa-miR-651-3p, hsa-miR-25-3p, hsa-miR-6849-3p, hsa-miR-4666a-5p, hsa-miR-147a, hsa-miR-522-5p, hsa-miR-1225-3p, hsa-miR-6511a-5p, hsa-miR-940,
hsa-miR-4639-3p, hsa-miR-3158-3p, hsa-miR-518e-5p, hsa-miR-5197-5p, hsa-miR-5088-5p, hsa-miR-6752-3p, hsa-miR-541-3p, hsa-miR-764, hsa-miR-23a-3p, hsa-miR-6888-3p, hsa-miR-1910-3p, hsa-miR-149-3p, hsa-miR-603, hsa-miR-876-5p, hsa-miR-4722-5p, hsa-miR-1247-3p, hsa-miR-6808-5p, hsa-miR-542-3p, hsa-miR-1233-3p, hsa-miR-24-3p, hsa-miR-301a-3p, hsa-miR-6886-3p, hsa-miR-29a-3p, hsa-miR-455-3p, hsa-miR-30b-3p,
hsa-miR-652-3p, hsa-miR-100-5p, hsa-miR-1976, hsa-miR-99a-5p, hsa-miR-3175, hsa-miR-548ar-3p, hsa-miR-4706, hsa-miR-1296-5p, hsa-miR-1538, hsa-miR-4728-5p, hsa-miR-6134, hsa-miR-574-5p, hsa-miR-518f-5p, hsa-miR-3192-5p, hsa-miR-4487, hsa-miR-4635, hsa-miR-526a-5p, hsa-miR-16-5p, hsa-miR-7856-5p, hsa-miR-4478, hsa-miR-5692a, hsa-miR-6889-5p, hsa-miR-146b-3p, hsa-miR-5585-3p, hsa-miR-6818-5p,
hsa-miR-766-3p, hsa-miR-548e-5p, hsa-miR-6776-5p, hsa-miR-1228-5p, hsa-miR-4479, hsa-miR-615-3p, hsa-miR-371b-3p, hsa-miR-938, hsa-miR-610, hsa-miR-3185, hsa-miR-193b-3p, hsa-miR-1248, hsa-miR-22-3p, hsa-miR-6506-5p, hsa-miR-619-5p, hsa-miR-4295, hsa-miR-1251-5p, hsa-miR-6871-3p, hsa-miR-93-3p, hsa-miR-130b-3p, hsa-miR-6867-5p, hsa-miR-378a-3p, hsa-miR-6835-3p, hsa-miR-122-5p, hsa-miR-27a-3p,
hsa-miR-3615, hsa-miR-33a-3p, hsa-miR-223-5p, hsa-miR-3160-3p, hsa-miR-3940-3p, hsa-let-7e-5p, hsa-miR-6840-3p, hsa-miR-1290, hsa-miR-1827, hsa-miR-125a-3p, hsa-miR-548a-3p, hsa-miR-29b-3p, hsa-miR-4637, hsa-miR-92b-3p, hsa-miR-139-3p, hsa-miR-4477b, hsa-miR-3689b-3p, hsa-miR-552-5p, hsa-miR-4745-3p, hsa-miR-6746-5p, hsa-miR-96-5p, hsa-miR-4680-5p, hsa-miR-769-5p, hsa-miR-8485, hsa-miR-93-5p,
hsa-miR-6785-3p, hsa-miR-490-3p, hsa-miR-6884-5p, hsa-miR-6893-5p, hsa-miR-548f-3p, hsa-miR-504-3p, hsa-miR-2277-5p, hsa-miR-519b-5p, hsa-miR-4305, hsa-miR-665, hsa-miR-6820-3p, hsa-miR-933, hsa-miR-6799-5p, hsa-miR-5089-5p, hsa-miR-939-3p, hsa-miR-520c-5p, hsa-miR-15b-5p, hsa-miR-2467-3p, hsa-miR-612, hsa-miR-183-5p, hsa-miR-92a-3p, hsa-miR-454-3p, hsa-miR-221-3p, hsa-miR-124-3p, hsa-miR-520g-5p,
hsa-miR-18a-3p, hsa-miR-6880-3p, hsa-miR-134-5p, hsa-miR-519a-5p, hsa-miR-6779-5p, hsa-miR-3652, hsa-miR-6720-5p, hsa-miR-484, hsa-miR-218-5p, hsa-miR-4762-5p, hsa-miR-130a-3p, hsa-miR-6777-5p, hsa-miR-190a-3p, hsa-miR-548an, hsa-miR-4683, hsa-miR-4793-3p, hsa-miR-4522, hsa-miR-362-3p, hsa-miR-4501, hsa-miR-508-5p, hsa-miR-7158-3p, hsa-miR-320a-3p, hsa-miR-1277-5p, hsa-miR-5682, hsa-miR-6776-3p,
hsa-miR-874-3p, hsa-miR-4769-3p, hsa-miR-4733-3p, hsa-miR-4524b-3p, hsa-miR-519c-5p, hsa-miR-4749-5p, hsa-miR-26b-5p, hsa-miR-7-1-3p, hsa-miR-3689c, hsa-miR-1285-3p, hsa-miR-7106-5p, hsa-miR-517-5p, hsa-miR-3164, hsa-miR-5189-5p, hsa-miR-1266-3p, hsa-miR-410-3p, hsa-miR-7854-3p, hsa-miR-187-5p, hsa-miR-5011-5p, hsa-miR-6086, hsa-miR-129-5p, hsa-miR-4999-3p, hsa-miR-572, hsa-miR-412-5p, hsa-miR-181a-3p,
hsa-miR-1273h-5p, hsa-miR-301b-3p, hsa-miR-3689a-3p, hsa-miR-4768-3p, hsa-miR-29c-3p, hsa-miR-4446-3p, hsa-miR-346, hsa-miR-6821-3p, hsa-miR-3120-5p, hsa-miR-377-5p, hsa-miR-6510-3p
